Signature: Ovarian_Marchini08_6genes_Partition1
Species: Homo sapiens
Database: GeneSigDB
Description: Partition 1 data expression validation by qRT-PCR NOTE: For 6 analyzed genes  mean group differences between clear cells (Cl) and non-clear cells (nCl) samples using microarray technology or qRT-PCR are reported. From left to right  the columns refer to gene name with GenBank accession no.; arrays log ratio values; qRT-PCR results calculated with the ???Ct protocol and the correlation value (?) between the two assays using the Spearman's test. P is the P value referred to Welch t test or correlation test as appropriate (P < 0.05).
Tissue: Ovarian
Study organism: Human
Platform: Agilent_Human1_cDNA
Source paper: PMID 19047114, Table21

Genes (6):
ADAMTS9 CDH9 CTH GRB14 IGFBP1 NDRG1
